Organism: Saccharomyces cerevisiae S288C
Source: Alliance of Genome Resources disease annotations
Evidence codes: IEA electronic annotation

Associated genes (7):
- COR1 (ubiquinol--cytochrome-c reductase subunit COR1): implicated via orthology, IEA based on UQCR-C1 (Dme), UQCRC1 (Hsa)
- SFA1 (bifunctional alcohol dehydrogenase/S-(hydroxymethyl)glutathione dehydrogenase): implicated via orthology, IEA based on ADH1C (Hsa)
- MAS1 (mitochondrial processing peptidase): implicated via orthology, IEA based on UQCR-C1 (Dme), UQCRC1 (Hsa)
- YUH1 (ubiquitin-specific protease YUH1): implicated via orthology, IEA based on Uch (Dme)
- TIF4631 (translation initiation factor eIF4G): implicated via orthology, IEA based on EIF4G1 (Hsa)
- PBP1 (Pbp1p): implicated via orthology, IEA based on ATXN2 (Hsa)
- SPT15 (TATA-binding protein): implicated via orthology, IEA based on TBP (Hsa)

Further genes annotated to more specific terms (3):
- VPS35 (retromer subunit VPS35)
- MIX17 (Mix17p)
- AMD2 (putative amidase)

Disease: late onset Parkinson's disease
A Parkinson's disease characterized by onset of motor symptoms typically after 60 years of age.
Identifier: DOID:0060892
Synonyms: late onset Parkinson disease; late onset Parkinson disease, hereditary; PD
Parent terms: is a Parkinson's disease
Child terms with annotated genes: Parkinson's disease 1 (1); Parkinson's disease 17 (1); Parkinson's disease 22 (1)
